Relations of Homo sapiens ELMOD3 in curated interaction databases, through Pathway Commons

ELMOD3 interacts with APEX1 (BioGRID) [PMID 28986522]; ASPRV1 (IntAct/BioGRID) [PMID 26186194, 28514442]; CDH1 (BioGRID) [PMID 25468996]; DDI2 (BioGRID) [PMID 33961781]; DIRAS3 (BioGRID) [PMID 34079125]; HNF4A (BIND) [PMID 14988562]; HRAS (BioGRID) [PMID 30639242]; KRAS (BioGRID) [PMID 30639242]; MAGEA6 (IntAct/BioGRID) [PMID 25416956]; MAP1S (BioGRID) [PMID 33961781]; NRAS (BioGRID) [PMID 30639242]; RIGI (BioGRID) [PMID 32513696]; S100A7 (BioGRID) [PMID 26186194].